# decreased mean platelet volume

Organism: Mus musculus
Source: Mouse Genome Informatics, Mammalian Phenotype annotations of single-gene genotypes

reduced average content of platelet cells over normal

Genes whose perturbation gives this phenotype (49):
- Add1 (adducin 1): Add1<tm1Llp>/Add1<tm1Llp> PMID:18723693
- Tcf25 (transcription factor 25 (basic helix-loop-helix)): Tcf25<em1(IMPC)Mbp>/Tcf25<em1(IMPC)Mbp>
- Otp (orthopedia homeobox): Otp<tm1b(EUCOMM)Wtsi>/Otp<+>
- Scn4a (sodium channel, voltage-gated, type IV, alpha): Scn4a<tm2b(KOMP)Wtsi>/Scn4a<+>
- Prkaa2 (protein kinase, AMP-activated, alpha 2 catalytic subunit): Prkaa2<tm1b(EUCOMM)Hmgu>/Prkaa2<tm1b(EUCOMM)Hmgu>
- Usp16 (ubiquitin specific peptidase 16): Usp16<tm1b(EUCOMM)Hmgu>/Usp16<+>
- Ireb2 (iron responsive element binding protein 2): Ireb2<tm1.1Eal>/Ireb2<tm1.1Eal> PMID:24896637
- Rest (RE1-silencing transcription factor): Rest<tm2b(EUCOMM)Wtsi>/Rest<+>
- Rasgrp3 (RAS, guanyl releasing protein 3): Rasgrp3<em1(IMPC)Wtsi>/Rasgrp3<em1(IMPC)Wtsi>
- Ppp3cc (protein phosphatase 3, catalytic subunit, gamma isoform): Ppp3cc<tm1b(EUCOMM)Hmgu>/Ppp3cc<tm1b(EUCOMM)Hmgu>
- Jmjd6 (jumonji domain containing 6): Jmjd6<tm1b(EUCOMM)Wtsi>/Jmjd6<+>
- Prkab2 (protein kinase, AMP-activated, beta 2 non-catalytic subunit): Prkab2<tm1b(EUCOMM)Hmgu>/Prkab2<+>
- Kcnj10 (potassium inwardly-rectifying channel, subfamily J, member 10): Kcnj10<tm1b(KOMP)Wtsi>/Kcnj10<+>
- Fbxo36 (F-box protein 36): Fbxo36<tm1b(KOMP)Wtsi>/Fbxo36<tm1b(KOMP)Wtsi>
- Lamtor4 (late endosomal/lysosomal adaptor, MAPK and MTOR activator 4): Lamtor4<em1(IMPC)Ccpcz>/Lamtor4<+>
- Sdr9c7 (4short chain dehydrogenase/reductase family 9C, member 7): Sdr9c7<em1(IMPC)Mbp>/Sdr9c7<+>
- Cul4a (cullin 4A): Cul4a<tm1b(EUCOMM)Hmgu>/Cul4a<tm1b(EUCOMM)Hmgu>
- Gsk3a (glycogen synthase kinase 3 alpha): Gsk3a<tm1b(EUCOMM)Hmgu>/Gsk3a<tm1b(EUCOMM)Hmgu>
- Plcz1 (phospholipase C, zeta 1): Plcz1<em1(IMPC)H>/Plcz1<em1(IMPC)H>
- Micu1 (mitochondrial calcium uptake 1): Micu1<tm1bNarl>/Micu1<+>
- Aopep (aminopeptidase O): Aopep<tm1b(KOMP)Wtsi>/Aopep<tm1b(KOMP)Wtsi>
- Jak1 (Janus kinase 1): Jak1<M1Mhda>/Jak1<+> PMID:23791841
- Cbx6 (chromobox 6): Cbx6<tm1a(EUCOMM)Wtsi>/Cbx6<tm1a(EUCOMM)Wtsi>
- Clcn1 (chloride channel, voltage-sensitive 1): Clcn1<em1(IMPC)Mbp>/Clcn1<em1(IMPC)Mbp>
- Tut4 (terminal uridylyl transferase 4): Tut4<tm1a(KOMP)Wtsi>/Tut4<tm1a(KOMP)Wtsi>
- Ethe1 (ethylmalonic encephalopathy 1): Ethe1<tm1b(EUCOMM)Wtsi>/Ethe1<+>
- Trdmt1 (tRNA aspartic acid methyltransferase 1): Trdmt1<tm1b(EUCOMM)Hmgu>/Trdmt1<tm1b(EUCOMM)Hmgu>
- Stk26 (serine/threonine kinase 26): Stk26<tm1b(EUCOMM)Hmgu>/Y; Stk26<tm1b(EUCOMM)Hmgu>/Stk26<tm1b(EUCOMM)Hmgu>
- Tardbp (TAR DNA binding protein): Tardbp<tm1b(EUCOMM)Wtsi>/Tardbp<+>
- Dbn1 (drebrin 1): Dbn1<tm1b(KOMP)Wtsi>/Dbn1<+>
- Atp2a2 (ATPase, Ca++ transporting, cardiac muscle, slow twitch 2): Atp2a2<tm1b(EUCOMM)Hmgu>/Atp2a2<+>
- Pld5 (phospholipase D family member 5): Pld5<tm1b(KOMP)Wtsi>/Pld5<tm1b(KOMP)Wtsi>
- Polr3d (polymerase (RNA) III (DNA directed) polypeptide D): Polr3d<em1(IMPC)Tcp>/Polr3d<+>
- Tox2 (TOX high mobility group box family member 2): Tox2<em1(IMPC)H>/Tox2<em1(IMPC)H>
- Uqcrq (ubiquinol-cytochrome c reductase, complex III subunit VII): Uqcrq<tm1b(EUCOMM)Hmgu>/Uqcrq<+>
- Marchf6 (membrane associated ring-CH-type finger 6): Marchf6<tm1b(EUCOMM)Hmgu>/Marchf6<tm1b(EUCOMM)Hmgu>
- Atf2 (activating transcription factor 2): Atf2<tm1b(EUCOMM)Hmgu>/Atf2<+>
- Sdc4 (syndecan 4): Sdc4<tm2b(KOMP)Wtsi>/Sdc4<tm2b(KOMP)Wtsi>
- Duoxa2 (dual oxidase maturation factor 2): Duoxa2<tm1b(KOMP)Wtsi>/Duoxa2<tm1b(KOMP)Wtsi>
- Cyp27a1 (cytochrome P450, family 27, subfamily a, polypeptide 1): Cyp27a1<tm1.1(KOMP)Vlcg>/Cyp27a1<tm1.1(KOMP)Vlcg>
- Atp6v1d (ATPase, H+ transporting, lysosomal V1 subunit D): Atp6v1d<tm1b(EUCOMM)Hmgu>/Atp6v1d<+>
- Fbxo25 (F-box protein 25): Fbxo25<em1(IMPC)Ccpcz>/Fbxo25<em1(IMPC)Ccpcz>
- Abcc2 (ATP-binding cassette, sub-family C member 2): Abcc2<tm2b(KOMP)Wtsi>/Abcc2<tm2b(KOMP)Wtsi>
- Selenok (selenoprotein K): Selenok<tm1a(EUCOMM)Wtsi>/Selenok<tm1a(EUCOMM)Wtsi>
- Ckb (creatine kinase, brain): Ckb<tm1.1(KOMP)Wtsi>/Ckb<tm1.1(KOMP)Wtsi>
- Syncrip (synaptotagmin binding, cytoplasmic RNA interacting protein): Syncrip<tm1b(EUCOMM)Hmgu>/Syncrip<+>
- Pink1 (PTEN induced putative kinase 1): Pink1<tm1b(EUCOMM)Wtsi>/Pink1<tm1b(EUCOMM)Wtsi>
- Il18rap (interleukin 18 receptor accessory protein): Il18rap<em1(IMPC)Wtsi>/Il18rap<em1(IMPC)Wtsi>
- Chd2 (chromodomain helicase DNA binding protein 2): Chd2<tm1b(EUCOMM)Hmgu>/Chd2<tm1b(EUCOMM)Hmgu>

Identifier: MP:0008935
Synonyms: decreased MPV; reduced mean platelet volume; reduced MPV
Parent terms: is a abnormal platelet volume
